Organism: Homo sapiens
Source: ChEA3 tissue library, upper GI
Content: genes co-expressed with the factor in samples of this tissue

Co-expressed genes (300):
TOMM6, JADE1, ZNF815P, GRM4, AC004076.7, EDRF1, AP000705.8, FRG1EP, FNIP2, RPS20P14, MCMDC2, LSM4, SOX5, CEP15, KCTD13, NKAIN3, GEMIN8, H3-3A, TNRC6C, FIGNL1, NDUFS3, ADAMTS6, KRABD2, NAA38, ZIM2,
RP11-324H7.1, MRPL52, THRB, FRZB, RP11-480N24.4, ITGA11, DISP1, CMSS1, SELENOH, UBE2E2, RPL23AP46, EMP3, DYNC2LI1, PTRHD1, TAS2R4, GS1-309P15.4, SETD4, CCDC102B, RCN3, CPAP, H3P44, CENPC, SELENOK, MRPL51, MTND1P22,
RPS2P44, TLE2, RP11-673C5.1, PCDHGA2, RBM7, RP11-380G5.3, RANGRF, PPIA, ATP5MC3, VRTN, JOSD2, FRG1DP, AP000721.4, UTP3, AC022210.2, KANSL2, SNRPG, ANAPC11, VIM, TSPYL3, NDUFAF3, MROH8, COX8A, CH17-264B6.3, CENPP,
DKKL1, BTNL2, PPP1R14B, CLIP3, H4C3, FKBP2, RBP1, CPNE5, RPS5, NCAPG, GEMIN6, ANKMY1, AC006042.8, AC098824.6, NOVA1, RP11-305M3.2, IGDCC3, GMNN, SLIRP, SLC4A3, LUZP4P1, RP5-859M6.1, COX6C, MCRS1, HOXB7,
IL19, H4C11, TCEAL9, RPL3P4, ALKBH1, LRRC34, JUND, RP1-146I3.1, PABPC1P1, SOX12, PWWP3B, ASZ1, ZNF559, PAG1, RPL9P8, C1orf167, CALHM2, CETN3, SYF2, PCLAF, CHIA, MCPH1, PTPMT1, RBM41, C11orf65,
CMC1, IMP4, HSPE1, IFT74, RPL26L1, C21orf58, ZNF721, RP11-382N13.1, IPCEF1, RP11-1396O13.2, UQCC3, DMAC2, METTL22, PPP1R27, OFD1, PPIL3, CFAP298, RPF1, MRPS21, RWDD2B, CTD-2302E22.1, RPS27L, SPACA7, RP11-420A21.1, RPS25,
COXFA4, PES1P2, HMGB1, BTG3, MRI1, HMGN2, PRICKLE3, AK6, TIMM22, MAGEH1, RP4-758J24.4, CNPY3, SYCE1L, CTA-268H5.9, MAP3K3, CDC26, CTD-3035D6.1, CRYZL1, UQCRQ, COL9A1, BEX3, CTNND2, OTUD6A, CHLSN, RTL8A,
COX6B1, ADGRG4, PLPPR4, RP11-214N15.5, RP11-1070B7.3, H3C9P, BCL11A, B9D2, ZCCHC10, A1BG, TBC1D7, MORF4L1, RP11-102M11.1, RPS26P11, LSM8, TPM4P1, GALK2, MATN2, MEIS1, PFDN5, AC074141.1, RSPH14, HSF2, RP11-234A1.1, CELA2A,
COX17, METTL25, RAB40C, PNKD, ZNF391, TM4SF4, ING4, CTD-2265D6.2, HSBP1, NDE1P2, RPL28, ITGB3BP, DNASE1, SYNPO2L, OR7E128P, ATP6AP2, COMMD6, RP11-113A11.1, PRICKLE4, SCML1, EBLN2, SUMO2, TMEM198, LSM12, SLC17A8,
RPS16, POGLUT2, COLEC12, AC141586.5, SUPT20H, CBFA2T3, RPL24, TP53I13, CLEC11A, RP11-333E13.2, VN1R74P, ZFP82, TXN2, PCP4, RPL12P39, FASLG, MAS1, RALBP1, EXTL2, XCR1, CENPK, ZNF593, DCPS, DEK, CLEC2L,
NKAP, ACTR10, RPL22, RPL23AP83, DTX1, MAP7D3, TIMM44, EID2B, AP1S2, SEC14L4, RNF103-CHMP3, MRPL55, TOMM20L, TOMM7, MORN2, GFRA1, POMC, HAAO, ZYG11A, SPATA1, AC005307.3, RP11-206L10.8, COX5B, NDUFS5, IL40,
AC079807.1, SIVA1, MRPS17P1, GOLPH3L, RP11-317G22.2, SERF2, RPL11, HCFC1R1, FIBIN, C11orf97, SAMD5, RPS12, NDUFB8, RP11-710M11.1, NBDY, SNRPCP8, C2orf68, PQBP1, PMFBP1, NIFKP4, ZIK1P1, DUTP8, RAC1P5, H2AJ, TRMT112

Transcription factor: THYN1 (thymocyte nuclear protein 1)
